# ZNF626 (zinc finger protein 626)

Organism: Homo sapiens
Source: ChEA3 tissue library, other lower GI
Content: genes co-expressed with the factor in samples of this tissue

Co-expressed genes (300):
ZNF253, ZNF737, ZNF680, CHORDC1, AACSP1, AC007000.10, BNIP3P17, RP11-64D22.1, BNIP3P39, KATNBL1, ALG10B, KLF8, PRKAA2, PDE6C, EIF4E, BNIP3P26, KRR1P1, ZNF107, RUFY2, ZFYVE16, MFAP3L, ZNF37BP, ASB4, CBR4, SPRY3,
RAD54B, ZNF572, TAS2R20, BMPR1B, ZNF100, SEPTIN14, CARF, SCAF11, DHX36, CLHC1, PPP4R2, RP11-255H23.2, KRR1, ZNF43, ZNF93, AKAP19, CEP70, GGNBP1, AC008914.1, SFPQ, POC1B, ZNF470, NRG4, ZNF85, GPR137C,
ZNF493, CTD-2062A1.2, THOC1, CTD-2623N2.3, INSL4, CCDC66, PMS1, CEP85L, ZNF441, CD24, EFCAB7, SLF2, CEP290, VNN3P, ZNF117, RP11-995C19.2, RP11-313J2.1, CDH12P2, RP11-586E1.1, GTPBP10, FAM169A, SUV39H2, RP3-382I10.7, DEFB122, FAM185BP,
BNIP3P16, TAF1B, MRE11, U2SURP, RP11-210N13.1, TDRD6, ZPBP2, AC026348.1, RBAK, ETAA1, RP1-224A6.8, CUL5, ZKSCAN1, TRIM33, PUS7L, CTD-2542C24.14, RP11-474D14.2, DYNC2LI1, ZMYM5, OTUD6B, ZNF708, ZNF443, DGKH, LECT2, OR11A1,
TIMM9P2, SMC5, ARFIP1, ZNF721, DPY19L2P1, BCLAF1, HOOK3, RP11-526D8.11, ZNF709, AMD1, ZNF702P, AL596220.1, RFX3, POLI, RNF180, THUMPD1, ANGEL2, NAA16, GLMN, IFT80, TEX35, TAS2R14, FSD1L, PHF6, RP11-522B15.6,
ZBED8, ALG6, IFNW1, N4BP2L2, MTMR7, OXR1, TMTC3, CEP43, CEP83, ZBTB10, ZNF726, C9orf153, CTDSPL2, ZNF736, SREK1, PARPBP, GPR135, PPM1L, TYW5, WDR35, PAN3, WDR5B, EFCAB13, RP13-210D15.8, GPR180,
SMC6, HIBCH, FAM199X, MTBP, CNTN3, AEBP2, LIMS1, RP11-798G7.4, DPY19L1P1, ICA1L, TRIM23, FZD3, SYNCRIP, ICE2, GTF2A1, CATSPERE, KCNG3, DCAF17, ZNF597, TIGD7, PTPN4, SNRPGP4, CTD-2561J22.2, TLCD4-RWDD3, ORC2,
ZNF197, SPEF2, TRMT13, TRAPPC6B, FAM76B, RP1-290F12.3, GCSAML, WHAMMP2, PABPC4L, SPATA2P1, TRNT1, LONRF1, MTX3, PCDHB12, SPATA6, TRMT9B, GEN1, SPATA31G1, B3GALNT1, RP11-678L1.1, NPIPB9, SPDYA, RP11-437B10.1, PHIP, ZNF781,
ZNF799, ZNF254, RP11-814E24.3, PMP2, CTD-2062F14.2, APPL1, ZNF510, SLC68A2P, UBN2, ANAPC4, EMC2, UBE2W, GTF2H2C_2, CHIC1, NAA15, FRA10AC1, BNIP3P40, ADAM22, ZFP2, PRPF40A, ZNF84, FAM120C, ZMYM1, KRABD5, TCAIM,
NAALAD2, TRIM13, ZNF624, PIGA, THOC2, ZNF662, IKZF2, PDZD8, LARP4, ZNF37A, TMEM123, E2F5, G2E3, FGFR1OP2, ZNF732, SAMD3, CTD-2245F17.3, ZMYM2, ERI2, TRIM60P18, SNRNP48, MPHOSPH9, GOLGA8J, RBM26, MARK1,
ZNF595, ERI1, FOXD4L5, ST8SIA5, ZNF326, RDX, MYSM1, DPY19L2, RP11-317B17.3, ZNF136, GLYAT, RP11-562I5.1, ZNF248, INTS2, MIER1, ATRX, SLC25A40, TIA1, DTWD1, MTAP, PIGN, TRUB1, ZNF92, PP2D1, RP11-517P14.7,
STAM2, MIOS, SLC22A16, SNAPC3, ARL6, ODF2L, MRPL42, RP11-613F22.6, ZNF354C, GPM6B, PPWD1, ZNF682, PCMTD1, DNAJB14, RGS22, SRSF11, TTC14, CTC-493P15.2, GALNT4, RP11-47I22.4, SOCS4, CHML, RP11-271K11.5, ZNF727, CLK4
